# Rabif

Organism: Mus musculus
Source: miEAA, miRTarBase mature

microRNAs (2):
- mmu-miR-5127
- mmu-miR-150-5p
